Organism: Homo sapiens
Source: GTRD 20.06 (part 1 of 7)
Method: at least one ChIP-seq meta-cluster of the factor in the promoter, -1000 to +100 bp from the transcription start site

Bound genes (18974):
CLIC4, UQCC5, ANKRD36B, ENO3, ZNF296, AC134682.1, EXD1, ZNF638, ZNF777, RRM2, SLC9A2, SOX2, BCL3, PTPN18, PRDM4, AP004609.1, ASB8, CFAP418, B3GALT9, ESYT1, ENSG00000231991, KANSL2, STK3, LRIG3-DT, RNF144A,
TRMT44, THAP9-AS1, LIMA1, RALB, AXDND1, FBXO27, LYSET, GRASLND, RUSF1, STOML2, DNAH5, RPSAP1, ADD2, NPHP1, CNRIP1, SRGAP2B, MIR4757, DBR1, MIR375, IGSF8, ENSG00000249786, EP300, GALNT9, SYP, COX18,
AC133919.2, C2CD5, RPP21, ENSG00000257520, CHD2, ENSG00000234607, NT5DC2, KIF21B, OVOL2, ALDH2, IDI1, RFC4, EIF3E, PHYHD1, PMS2P4, AUNIP, ABL2, ATG7, POLR3K, FAM221B, HCP5, ENSG00000213174, SPNS1, ENSG00000279799, ENSG00000260572,
LEAP2, CLASP2, ENSG00000215838, APBA3, VSIG10, PPM1K, AC011479.2, ADIRF, ENSG00000273998, MYORG, H3C8, SYT7, ANKZF1, ENSG00000257800, CPNE3, ENSG00000256206, ABRAXAS2, ATP6V1G2-DDX39B, GPR39, EEIG1, ELOVL2, DUSP8, ENSG00000260148, ENSG00000274760, PLEKHH1,
ENSG00000279453, ENSG00000231547, DEPDC1-AS1, WWTR1, ZNF526, BBS12, TRIM59, LYST, ENSG00000274748, ENSG00000130703, RENBP, BMP5, ENSG00000251445, TOR1AIP1, ENSG00000259215, SLC2A1-DT, AC026992.1, TEX10, MVK, CAMKV, RAB6B, ZNF337, NAP1L4, GABARAPL1, EML1,
LINC02925, AC009086.2, COG2, PPID, SLC35F3, ACTMAP, GEMIN8, C1RL, SANBR, LSM4, SLC26A8, FBXO28, LINC00528, AC104623.1, UMODL1, ENSG00000237945, TGS1, GMPR2, FOXM1, RMND5B, DAGLA, PES1P1, ADGRA3, ELOVL4, MLXIPL,
PKN2, TNFSF13, LACTB2-AS1, ZNF776, PIK3R1, ATP1A3, PRH1-PRR4, OSTM1, ERAL1, MRPL17, TCTN2, FMNL2, MT1F, Z93241.1, ZNF160, SOCS3, STRN, PIK3R2, SEC14L5, DNAJA2-DT, LINC02846, MICOS10-DT, KCND2, ARFIP1, ARFRP1,
RCC2-AS1, AC112907.1, SAXO1, RPS14, ITM2C, SLC27A2, MIR3180-5, CYRIB, LINC03015, BPNT2, LSM7, CDK12, PANX1, GMPPB, PIAS3, ENSG00000277072, NEK11, MICALL1, ENSG00000261886, CEP55, FGF2, RANBP9, ENSG00000271586, FBXL3, GPC4,
ENSG00000224361, C1QTNF6, MPP1, ENSG00000258048, ENSG00000234233, PLCH2, MCU, ENSG00000235689, LANCL1, FAM87A, ESRRB, KCNH3, PRRX2, BBS2, CSE1L, TRIM38, QPRT, ZBTB48, C1orf87, MIR4482, ERO1B, ENSG00000267335, ENSG00000233937, RANGRF, CCDC163,
AK8, BTBD19, LINC03014, POLR3C, BTG3-AS1, RPL34-DT, TCL1B, ENSG00000256594, EFEMP1, CCNE2, PALM, MAFB, GNG13, BRD7, ENSG00000280426, CALB2, CDC34, ALAD, ANK3, HES6, THSD4, TSTD1, NAA20, SLC20A1, ACTR1B,
RN7SKP49, ZNF726, MED25, SSNA1, SLC38A9, REEP4, STON2, NORAD, MICOS13, PEMT, ENSG00000229358, ENSG00000258325, CCM2L, ENSG00000274562, CCDC181, CABP1-DT, ENSG00000242242, C6orf15, IRF2BPL, LRCH3, AL662844.4, ZMYM1, COTL1, PIGA, AC084018.2,
AC084125.4, MGST3, GRHL2, ENSG00000266913, IPO8P1, TOE1, RN7SKP210, EXOC3L2, CLDN7, METTL1, ENSG00000259867, ENSG00000215440, RFX5-AS1, CEP68, LINC02525, CENPX, ZFHX3, LINC00858, ENSG00000219274, AGPAT5, ENSG00000234085, PAIP2, LIX1L, ZNF692-DT, FCHSD2,
TLL2, HP1BP3, RTBDN-AS1, HSD17B10, AC012368.1, AHI1, ENSG00000259023, POU6F1, ZNF626, CEP57L1, MTCL2, ENSG00000259347, SKP2, STAC3, ENSG00000232200, RPL19P13, C9orf78, AP005329.3, ZNF491, ENSG00000245910, PADI2, PLEKHG3, IFT88, IER3, COSMOC,
ENSG00000234476, POLR2G, SMYD5, POLR1A, AGPAT4-IT1, EXTL2, CLIP1, ENSG00000274915, CPED1, SELENOV, PGRMC2, AC012313.9, ANKLE2, SLC39A3, CRYZ, HOMEZ, MIEN1, ENSG00000232406, JPH1, NACC1, PAX4, PGAM5, ENSG00000283201, RXYLT1, ENSG00000271784,
SF3B5, HAX1, CDK5R1, PDPR2P, KDM4D, ANKS3, HOOK3, SRSF1, CISD2, CPEB2, TOP1MT, AC005332.1, MPHOSPH10P1, ANAPC5, BLTP2, SOWAHC, RND2, QTRT2, ZFP37, AC090115.1, UBALD1, ENSG00000236643, RNF126P1, ENSG00000272524, ENSG00000256417,
DHH-AS1, ATP1B1, ZNF557, ATP1B2, ZNF140, MACO1, Z95114.4, RPP40, FOCAD, LCE1C, CSNK1G2, SNORD15A, LAMC2, PIGQ, INTS6-AS1, SLC9D1, RASGEF1A, UVRAG, MTERF2, ROCK1P1, POGK, LIMD1, ENSG00000261595, AP2M1, COX15,
CSRNP1, USP34, ENSG00000260282, CHST12, AC116609.2, TRAM1, ASXL1, ENSG00000273155, RPA3, SAFB2, SH3TC2-DT, ENSG00000235042, NUP62CL, ARHGAP27, ENSG00000266441, PGS1, UBE2G2, CARD9, NEK2, LOC107985433, LLPH-DT, LLGL2, OLMALINC, LOC124900311, CHMP6,
DDX21, LOC124900224, ENSG00000272617, TIMP3, BBIP1, PSIP1, ENSG00000261459, INPP1, STEAP1B-AS1, LINC02633, AC118755.2, BMS1, AC090912.1, LOC100421173, LINC00662, ROPN1L, SFXN3, KLHL24, AC005614.1, EFCAB10, FBXO38, ANKRD42-DT, ENSG00000233797, CLEC11A, STRADB,
AC106730.1, SNX8, USP3, LOC105373352, FBXL18, HOXB-AS3, NME9, LINC02902, ENSG00000277922, TMEM182, SNHG33, SEZ6L2, RIOK1, TIMM44, HELQ, GOLGA6A, ADTRP, ELK4, PHF6, HSP90AB1, STX16-NPEPL1, DTX3L, ANKRD50, SNX10-AS1, DGAT2L7P,
TSPYL4, AC078929.1, BBS7, ENSG00000233203, CNGA4, FGGY, ENSG00000246982, ZNF732, ENSG00000231513, PSMA7, ENSG00000244627, MED13L, ENSG00000235084, MRPL28, NEIL1, UBE4A, TM2D2, ZNF813, TLCD1, TMEM63A, SEC62, C1D, CITED2, SLFN13, VDAC2,
IKBKE, PKLR, ENSG00000231840, FBXO25, NHEJ1, LINC01287, CNST, USP28, SNHG26, SMG7, ENSG00000120709, ENSG00000271119, HIST1H3B, CYP27B1, LOC100533852, CHCHD1, EHD1, LRRCC1, SNORD71, S1PR5, ZGRF1, INPP4B, LINC01843, AC145124.1, ELK1,
RASSF1-AS1, OSBP, LCOR, FAF1, AC089999.2, UNC13B, NTNG2, CCDC102B, FBXO43, WDTC1, PCGF3-AS1, MPPE1, AC022201.2, ASAP1, LINC01635, ENSG00000272896, ASF1B, HVCN1, ENSG00000188985, PRRC2C, MAPK10, NOXA1, PEX19, ARL16, IFI27L2,
MB21D2, ENSG00000229386, NECAP2, CD82, HFE, PRELID2, ENSG00000245958, ARHGAP11A, GNPDA1, DNAJB2, AC012313.7, BTBD2, TACO1, ENSG00000261437, NDUFB2, SHBG, KGD4, EPHA6, ENSG00000244255, ENSG00000259709, ENSG00000280186, COL15A1, CARD14, TMEM201, ELP6,
CA10, ULBP2, NUDT19P5, NCEH1, SDHA, ENSG00000244560, GRIK1, ATP6V1C1, SLC2A14, C2orf42, DICER1, ECSCR, RP2, C12orf75, MSANTD2, ENSG00000257221, ECT2L, TIGD1, PSMG2, SLC41A3-AS1, ACE, ENSG00000225511, KRT15, WSB2, TUBA4A,
CES2, NRF1, PEX5, NTAQ1, AC003092.1, ORC6, TNRC6C, GOLPH3L, PPT2, VASH1, CST3, ENSG00000260219, ENSG00000228238, PRKAB2, HTT-AS, AP001434.1, PRPF40A, SEMA4A, C6orf62, TNFRSF10B, ZNF208, SF3B1, AF067845.5, JADE2, LMF2,
TMEM44, FBXO46, PPP1R9A, RNU1-52P, MIR5696, ENSG00000272162, GPR155, TESPA1, DNAH2, TM9SF4, PRPF8, RBM3, NDUFC2-KCTD14, ACTR10, MYL6B, FLNB, CITED1, KCNJ10, ZEB1, EGLN2, KIF21A, MTDHP1, MSRB3, SLC2A10, AC106782.5,
MMS19, ENSG00000232185, TMPRSS13, UBN2, RRP9, NBPF19, THOC7, AACS, ACHE, DNAJC9-AS1, AC008738.1, PBX1, DCAF7, CNIH3, RN7SL429P, DEDD, USP8, ENSG00000280303, PDSS2, FAM228A, HYAL2, PHACTR1, CHILL1, AC108488.1, HIGD2B,
POMT2, HPS3, LOC105377134, ENSG00000197182, ARFGEF1-DT, TIAM1, TRBC1, LINC03040, SEC13, CNNM2, ANXA9, MRM3, KRT79, ENSG00000226912, TOM1, USP4, RPH3A, RNA5SP480, ENSG00000235546, STXBP6, LOC124904631, PRMT7, AL691432.2, CPB1, FANCI,
SEPTIN5, ENSG00000203321, RBPJL, TMCO6, ATL1, SETDB1, ENSG00000260170, ENSG00000272853, RABAC1, AL357314.1, SAP30BP, NRL, MIR7151, POF1B, BPIFA2, CCZ1P1, LRRK1, PLPP2, RNU6-752P, CPT1A, GOLIM4, ILF2, HNRNPC, BCAT2, SDHAF2,
ARMCX6, PLPPR2, USP27X, PFKFB2, HELZ, TSHZ3, PFKL, LIPG, KMT5B, CALML5, USP1, GCNT2, ENSG00000258285, RBM41, FSAF1, MIR4659B, GADD45A, AC025257.1, XRN1, EFCAB9, DRAM1, GON4L, ENSG00000259984, ADNP-AS1, CAP2,
RWDD2B, ARPC3, SIX2, PTGES2-DT, LMX1B-DT, CDK13, KANK1, CSNK1A1, MCOLN2, CNOT1, AL589843.1, ENSG00000223935, PMAIP1, ENSG00000261202, DIDO1, KRT78, KANK2, C1orf52, MROH6, LEPROT, MRPL20, OAZ1, MED23, RPS6KC1, NEIL2,
MIR3646, SMYD4, DGLUCY, NDUFA5, PTPRA, MED13, LINC03146, ZNF430, P3H2, MAVS, LINC00620, CYB5A, ENSG00000237639, ZDHHC11, GMEB2, SNRPA1, ADH5, GUSBP11, ENSG00000280331, DDB2, MTHFR, SHARPIN, F8, ZNF324B, SLC17A5,
BZW2, MLXIP, NDUFB1, STX2, MAPKAPK2, LRRC8A, HIP1, MAP3K4-AS1, TIMM50, PWP2, CCDC125, EVA1C, ENSG00000214145, GPD1L, MIR5700, ELOVL2-AS1, SMC1A, SNPH, ENSG00000258666, AC010997.3, PDZD2, TARS2, PLXNB2, BRWD1, ZNF362,
ZNF385D-AS1, ZFP91, FAM174A-DT, HMGCL, KRT13, DENND5A, POLK, PRKCG, ZFAND2B, RAB3GAP2, SLC8B1, ALDH1A3-AS1, TRPV2, UBXN11, APPBP2, AP001453.2, FAM110A, RHOB, DYNLT2B, SUPT4H1, NF1, AC015961.2, NFRKB, AC002310.2, NOP53,
RAB25, MESD, LOC105369167, FRG1JP, RCAN1, PCED1A, NECAB2, CYFIP1, BRIP1, VWA8, ENSG00000228782, ADGRE3, SECISBP2, SPNS2, SFT2D2, NUDT19, ZNF589, GTF3C4, ENSG00000256950, SPG21, ENSG00000257384, LINC02724, TRAF7, LINC00937, PTGES3L,
PIP4P2, GPRC5B, RPN1, BTC, LINC02256, WFIKKN2, ACTN1-DT, ZNF143, ENSG00000278982, AP006748.1, PNN, BNIP3, ISCA1, HSD17B11, PRAM1, MAP2K7, CD101-AS1, ATP5IF1, EIF4G2, TMEM106B, ENSG00000272192, NDUFB7, COPG1, ZFP1, TTC4,
WNT2B, LRP11, KRTCAP2, ZBTB7C, CPSF3, MLX, CCDC83, AC016877.3, ENSG00000240875, IL11RA, CAPZA1, TESK2, LGR6, ZNF7, WDFY3, ENSG00000267191, CGN, DIRAS1, LRRC37A5P, COA4, IL15RA, SNORD60, ENSG00000233246, NACA4P, PPP1R3C,
SGSM2, ENSG00000223398, ENSG00000278200, DCAF5, LOC124900369, BX539320.1, ENSG00000169084, ZNF780A, ARHGAP45, PLA2G1B, LINC02963, PASD1, NICN1, IRF2BP1, ZSCAN31, BBS1, TYMS, PRDM10, CDC7, AMPD3, CFAP299, KRTAP5-1, CHORDC1, FERMT2, ST7-AS1,
USP34-DT, SS18, ZNF620, AC008655.2, ARHGEF6, PAQR8, MIR6853, HAT1, NDUFA6, ABTB3, POLE4, FBXO47, MMP9, AC022087.1, MIR1231, KAT14, SCN4A, FBXO4, SCO1, ATAD1, SLC50A1, LPO, PDK1, IDH2, LOC107985532,
ZNF24, SEC16A, BX323046.1, EXOC1, ENSG00000254988, STX18-AS1, STING1, ASH2LP3, HMGCS1, C16orf96, PSMD14, PGF, CTRB2, ERI3, KRT9, ENSG00000236382, INO80C, SDR39U1, PSME2, HOOK1, LINC02321, ENSG00000262099, VAMP8, ZNF398, ODAD1,
MOCS2-DT, ENSG00000212978, IMMP2L, AMZ2P1, ATP5F1C, ST7L, SMIM22, COX4I1, NOL7, MACIR, ERN1, SRC, ENSG00000261832, DCBLD1, ZNF736, PPP1R26-AS1, ENSG00000242440, ACSL6, YY1AP1, SAPCD2, ENSG00000277986, CTPS1, RNU6-1241P, RFX2, SLBP,
STK25, PXDC1, DHRS7, ARHGEF16, PPFIA1, OXNAD1, USP53, AC115622.1, ENSG00000257830, NOXO1, AC007950.2, SVIP, EMILIN1, PABPN1, THUMPD3-AS1, PSMD10, ENSG00000224063, SLC22A23, MIR190B, FNBP1, TUBB3, ENSG00000272384, RNF213-AS1, CSKMT, MGAT4B,
MIR145, ENSG00000253720, RNF121, PPP2R2D, IL20RA, HSDL2, LOC100996437, ENSG00000230641, RPL36A, BCAR1, KIF23-AS1, TSPAN32, RBM33-DT, STEAP3, PTPN1, NMNAT3, HCLS1, GNB4, MSRB2, TAF11, NANOS3, FAM3C, DBNDD2, GPN2, YDJC,
INTS6L-AS1, TOMM40, ABCB8, LINC01629, CAPN7, MDM2, GRAMD2B, KAT7, CASTOR3P, PRICKLE1, AC092807.3, EEF1B2, MIR3197, SOX1, ENSG00000282732, PERM1, STAMBPL1, CSNK1A1P1, ARMH4, C15orf61, KLF3, RAB6C, AC114489.1, TMEM123-DT, PPIE,
UBOX5-AS1, HSPA6, LINC02747, SOX18, HNRNPD, SFSWAP, RSPH4A, ACOT8, SNHG32, UTP18, SNX5, GIRGL, C19orf25, AL161785.3, SLC38A5, RDM1, NCAPG2, NCAPG, ENSG00000254427, TBC1D10C, DUT-AS1, TMED7-TICAM2, NUDT18, TCFL5, PLEKHA5,
DLG1-AS1, FZD4-DT, THAP7-AS1, C1QL1, HNRNPUL2, RUVBL1, AL109945.1, HDAC5, C19orf73, SLPI, LINC01022, ZNF460-AS1, ARMC10, EML2, SPAG8, ARIH2, C9, TTLL5, ZNF691, ENSG00000231293, ENSG00000279362, ENSG00000271404, ENSG00000235159, GASK1A, FRMPD1,
PPP4R3A, IGHMBP2, MIR141, ECEL1, MIR455, LINC02798, FIZ1, CCDC86P2, INHBA, IMMT, ENSG00000259712, ERLIN2, RNF145, RPAP2, H2BC21, SAMMSON, LOC102724594, DUSP18, CIC, MYD88, LCP1, ZNF654, FABP5P3, RFX5, RNLS,
ZHX1-C8orf76, RNF216-IT1, SERHL2, AL139246.5, AC128709.1, ZNF486, ENSG00000247199, C1orf21-DT, MCF2L2P1, SCN4B, ENPP5, CD33, RPP14, ERCC6L, DERL1, CPSF7, BRME1, ENSG00000234636, PHLPP2, PPP1R1B, B3GALT5, CBLC, H2BC5, RAD51AP1, JMJD6,
MAD2L1BP, ENSG00000272277, H1-4, ENSG00000229754, PDCD1, NPTX1, TRAF3IP2, ENSG00000233483, ST6GALNAC6, IL5, AP1G1, RB1CC1, ENSG00000278333, PRIM1, PNPLA4, TRMT10C, AC079610.1, NLN, HNRNPA2B1, DDX39A, CISH, SLC35G2, ALDH1L2, TTC23L-AS1, GPSM1,
ENSG00000274430, RPL23AP12, SUSD4, PDE4DIPP6, TRIM3, STX1B, AL365436.2, PTX4, PAPSS2, DTX1, TP53INP1, ENSG00000271482, SMARCD2, MSANTD3, MMRN2, RAB7A, ENSG00000231154, ATXN7L3B, ATR, GM2A, AC121757.1, MALAT1, SMIM20, LINC01097, LMBR1L,
ENSG00000279257, E2F5, CAPN1-AS1, ADCY6-DT, IFI27L1, ZNF706, PLXDC2, DPRXP2, MACF1, MSLN, BCS1L, MIR125A, DTNBP1, MTSS2, TBC1D8-AS1, ENSG00000183674, CALN1, TDRD3, FKTN, ZNF181, LINC02893, AC007036.2, SENP8, ZNF575, RNF168,
LOC124905068, CEBPB-AS1, METTL27, IGFBP3, ABCB10P3, KLHL35, VSNL1, PIK3CB, DUS3L, ENSG00000251003, ATP2A1-AS1, CIAO2A, TEDC1, SIGLEC10, GLCCI1, TLCD3A, DNMT1, TMEM95, LMO7, GPR85, PLEKHA6, AC091212.1, AL138831.1, PKD1L1-AS1, ENSG00000267750,
STK32C, ENSG00000279422, TTC39C-AS1, AC133552.5, MIR153-2, BRK1, TACC2, TPP1, AC114781.2, CASZ1, GAREM1, TMEM101, CASP8AP2, AC134772.1, TCTA, SAMD12, USP45, LIFR, AC004895.1, DDX42, AC087280.2, ENSG00000232202, RPL13, NPC2, TMEM154,
ITGA3, HGH1, PUSL1, SLC30A5, SRF, ATAD5, ENSG00000268400, AC073842.2, NLRP2, ZNF607, AGPS, MIR5589, AAMP, TBC1D30, RPS6KL1, LOC101929408, LRIG2, ENSG00000272139, ACO1, ENSG00000270084, NAGS, LINC02055, MORN5, PYCARD, NSUN2,
AHR, AC010894.3, OSER1-DT, OAT, LSM2, PSMD8, VILL, ZFTA, IGLL1, FAM216A, CYP46A1, PEX16, LMBR1, NFATC2IP, MIR6792, TRPM2, B4GALT7, CCDC175, TNFSF12, SFTPA1, SPIRE1, SELENOI, CCDC169, ZBED5-AS1, NCBP3,
B2M, MON1A, ZBED3, COL25A1, ENSG00000262420, SS18L1, LINC01524, AC006483.2, TP53, EFCC1, PSMC4, ATG12, CAMK2B, ZNF793-AS1, ITGA1, RNF40, RPGRIP1, ADAT1, FHIP1A, SCFD1, LINC01572, KBTBD4, RN7SL663P, ENSG00000276805, NCDN,
UBE2V1, RBM47, MRPS34, PARL, HEATR6, ENSG00000272894, TTC23, LOC124902629, AC023908.1, FNTA, LOC124900476, NUDC, DNAJC25, SHKBP1, AC026770.1, MHENCR, CNEP1R1, AVPI1, ENSG00000226853, ZNF394, LUZP1, CCDC12, NINJ2-AS1, ZNF805, CTSV,
CYB5D1, ARL2-SNX15, GEMIN2, RHOBTB1, TOB1-AS1, C1orf174, ENSG00000231424, ARL4C, PPP2R5C, PIK3C2B, ENSG00000231566, TGFBRAP1, CDCA7, MOK, LINC03100, RNF139-DT, BKGD, THOP1, AP000944.1, KDM4C, SLC29A2, TMEM109-DT, RNF26, SERBP1, BCCIP,
DAPK2, DOCK7-DT, GRB14, QSER1, BEND7, ENSG00000252211, NUDT9, ATF7IP2, RO60, PAXIP1, HSPBP1, LDHAL6A, CEP63, ETS1, ALOX5, SPC24, MIR4466, AC011498.1, AC005696.1, TEAD3, AC093249.2, LOC101928107, PKD1, NDUFA7, PLEKHF2,
TPM2, EOLA1, LDLRAD2, RNA5SP155, ENSG00000236957, CYMP, HLA-DMA, IKBKB, GDE1, APH1B, SLC10A7, NOTCH3, PLXNB1, PBXIP1, KIF2A, GRAMD4, LAMTOR4, MIR4497, ZFR, AC025283.2, DECR2, KRT8, AC011374.2, NXPH4, EDN2,
IMPACT, SNAI1, GANC, FSCN2, DBF4, ZC3H12A, CLASP1, GRIN3B, ENSG00000255533, ENSG00000272967, BUD23, KIF3B, HOXB13, RABGEF1, GPR107, COL17A1, UTP23, ZNF436, MUTYH, UNC119, ENSG00000235151, ENSG00000230899, MIGA2, LINC01750, ENSG00000214900,
RRP36, C8G, YJU2B, FAM174B, RN7SL225P, SIN3B, FOXA1, HSPA1A, ZNF287, SIAE, USP38, KIF2C, CAMK2D, RAB1B, INTS1, RNF225, ENSG00000233854, PLIN3, CBX2, ENSG00000277496, DLX3, UQCRB, ZMIZ2, CTNNBL1, PKD2,
LUC7L3, GLYR1, NUP98, WSB1, GALM, DUSP2, ENSG00000213707, MARK1, RAPGEF1, ENSG00000254854, DNAJC30, RAD51, MARF1, AMN1, SEC11C, LINC00665, ECH1, FAN1, ENSG00000229539, CAMSAP3, MIR874, MAP6, HAMP, TTC8, ENSG00000232298,
LINC00327, RWDD1, CCDC68, IFIT5, NACAD, WNT5B, NAGPA-AS1, TRMT6, ATF6B, CACYBP, BET1, LINC02372, PIP4K2A, ENSG00000255992, LRP11-AS1, GUSBP5, RBM5, RELL1, NIPBL, AL133163.3, AC008635.1, PROSER1, ZNF350, LOC105373888, NUDCD1,
FUOM, ENSG00000206828, CLPTM1L, CDC37L1, AC069185.1, DDX11, ARAP2, TIMM8B, CISD3, AC092171.4, ENSG00000271370, SNHG8, OVOS2P, TSPOAP1, SHCBP1, LOC100129616, DOP1A, RAB4B, TLK1, NFIB, IL17D, CEP20, RTN4RL2, HSPBAP1, FAM47E-STBD1,
BMERB1, CCT6P3, FIP1L1, MARCHF9, B4GALT3, DTL, ATP2B1, SRP68, TEKT1, SERTAD2, RBM6, CPNE9, NGRN, AC074044.1, CEACAM20, ARL5B, TPM1, AL031428.1, IRF2-DT, LRRC73, ENSG00000272086, ENSG00000249494, NDST2, CRACD, URI1,
BMPR2, ENSG00000253865, DDR2, ENSG00000264138, SKI, FAM241A, HTRA3, TUBAL3, LIMS1, ENSG00000270419, PALS2, AC106744.1, KCNMB4, PIK3R4, ENSG00000232098, CYP4F11, LINC02884, GAS2L3, NAA16, MN1, SNORD59A, ENSG00000267282, ITPRID2, ZNF717, ZNF678,
ENSG00000164053, SLC35B1, OXSM, DPM1, PPP1R42, AMIGO2, GATD3, ENSG00000225850, PRIM2, ARSG, BBLNP1, CD63, AC091133.3, LOC105372295, DHX38, AP006621.1, TTC14, GJC3, AL139412.1, HERC3, WDPCP, ENSG00000266969, ENSG00000269035, STEAP4, ENSG00000254013,
LARP4B-DT, PTPRG-AS1, TRABD-AS1, ENSG00000258633, RPS11, GSTK1, DPY19L1, EPB41L2, LANCL2, AKAP1-DT, ZDHHC18, LINC02882, AQP6, TXN, ENSG00000272205, SHQ1, INPP4A, ZSCAN18, ATP6V1B1-AS1, KPNA5, SLC23A2, LOC107985020, AL117332.1, PCAT19, ENOX2,
RAD54L, MFN2, SF3B2, SLC1A5, EXOSC8, BAIAP2, H2AC6, HOOK2, ALOX12B, ZNF718, PRDX2, ENSG00000234283, RASL11B, ENSG00000226200, FOXP4, CCDC91, RSRC2, CTBP1, ZBTB1, PAX8-AS1, MAML1, NUP42, FKBP11, ENSG00000250522, TDG,
ENSG00000259099, SLC45A1, TBCB, CCNK, FOXA3, TMEM165, AURKB, CCDC69, LINC00355, PSMD4, AUTS2, PSMD11, TMEFF1, PLPBP, ADIPOQ, SLC12A9, RBP5, KTI12, AL133551.1, CEP97, EFNB1, GET3, LENG8-AS1, CLCN7, ENSG00000233008,
PTPRU, CROCCP3, CNP, GALNT18, HMGB1P39, DPY19L2P4, ITM2BP1, VPS37C, UBXN1, EPB41L1, SMIM10L2A, ENSG00000272259, ELAVL1, INCENP, MIR153-1, NAA40, ENSG00000281348, MAN2B1, TSLIG1, TAL1, GABPB2, WDR27, RAB11B, CWF19L1, B3GNT3,
PHTF1, EFNA1, ALDH16A1, SPMAP2L, SCML2, IGLV1-44, MLN, RHEB, YY1, ENSG00000274934, DEPDC1B, WDR48, URM1, AL354707.1, PROM2, ISG20L2, ENSG00000272438, CORO6, AL731577.2, KIAA0930, HRH1, LETMD1, LOC124904544, ENSG00000248015, NENF,
USP22, DDX59, NAMPT-AS1, ENSG00000239500, AC015813.4, RUSC1-AS1, TMEM168, TFPT, RN7SL402P, ATXN10, ENSG00000248884, RNU6-229P, KCNQ2, ZNF487, WWC1, HIGD1C, AC073842.1, PARK7, RB1-DT, BCAR3, LHPP, UBE2A, ERGIC2, HEY1, AC006148.1,
ENTPD6, SLC25A30, ENSG00000238150, MAP3K8, SLX4IP, CHN2, TRMU, AF129075.2, TPX2, SEPSECS, AC098934.4, GFUS, IFT43, ENSG00000228043, GNAL, SS18L2, DDX41, RALGPS2, VSTM4, AC139149.1, MSANTD4, SDHC, SLC46A1, GSC, ENSG00000277994,
RGL1, ASH1L, TBC1D10B, SLC16A5, SPTSSA, ZNF565, TRAPPC13, ULK3, CLTCL1, ENSG00000268267, MAPK6, SLCO4A1, CREB3L4, COG6, TFAP4, GALC, MIR3188, P3R3URF, ENSG00000228430, ADAMTS19, METTL14-DT, UROS, MIOS, H2AZ2, AL133406.3,
ERVK3-1, ZNF213, TRPC1, ANXA2, SYT10, KATNA1, MCM8, YTHDF3, LMOD1, TLX1, RBM26, SLC18B1, MIR378D2HG, RAB3IP-DT, RNVU1-7, MYCL, PLA2G6, LOC100420514, ZCCHC8, SPTB, ENSG00000203761, LINC01090, PRORP, MRE11, LCA5L,
FAM110C, NCKAP1, SLC22A17, ZNF236, NXT1, MAK, ANKRD39, IGLV3-12, LINC02982, UFC1, ZRANB2, LOC105372480, ZBED11, PCOTH, FBXL12, ITK, ENSG00000243485, UQCC4, ATP6V0E1, ZNF267, CHEK2, AC087071.2, CDH8-AS1, GLP2R, NFATC3,
SH3TC2, ADAM10, ZNRF2, PCDH9, PCYT1A, VSIG10L, MAPK12, ENSG00000272980, SASH1, ITPR3, SLIRP-OT1, Z99572.1, NUCB2, DPEP2NB, ENSG00000256030, SLC38A2, ENSG00000166848, RAB11FIP5, DENND1C, CCNT1, MIR6790, ENSG00000226964, TAC3, H2AJ, AC009720.1,
DIPK1A, ASCL1, MIR4674, KCNAB1, RIC3, ENSG00000237301, GRK5, GRWD1, FAIM, ENSG00000198948, VPS9D1-AS1, MIR4716, KLHL27, ENSG00000268869, TUT7, ENSG00000229932, ENSG00000254553, IQANK1, ENSG00000224988, MAP1A, AC020891.1, SLCO4C1, FOS, ENSG00000274265, CIDECP1,
SEC61G-DT, LGALS3, RASAL2-AS1, B9D2, HSPD1, MTFMT, CCDC184, ZNF45, EPM2A, NPW, H4C11, RAB8A, LILRB4, ALG10B, AC002398.1, ENSG00000258620, RGCC, ENSG00000258924, ANAPC10, EVC, LCMT1, NT5DC1, SIDT1, EML3, NEFH,
RPS9, BNIP1, STK4-DT, ITPRIPL1, NRSN1, TRPM1, TRNP1, SFMBT1, GCH1, CCDC183, CARHSP1-DT, FAM229A, GJC1, LITATS1, RPL34P5, RSBN1L, ENSG00000171714, AL592424.1, STRIP2, VAMP1, ATP11C, SNORA73B, MAN1A1, GPANK1, TFCP2,
ZNF337-AS1, CRAMP1, SMARCC2, RIC8B, MRPL24, LINC02018, NDUFS7, AC006238.1, SCART1, CERS5, RWDD4, ATF1, NAA10, OPTN, EBAG9, ZNF444, UBA2, DFFA, SULT1A2, IDH3G, ZNF354A, CAMLG, ZBTB20-AS1, C11orf58, SLC34A1,
CDS2, POPDC1-AS1, HOXA5, SPIN3, TMEM92, WAC, EFCAB6, PRKCZ, LINC01162, NOTCH1, SSR4, PDE4D-AS1, ZNF667, LITAF, UBL5, AC099343.2, COPRS, MLNR, ALPK1, UBXN7-AS1, POLR2F, SRD5A1, SLC25A43, GPR166P, AOC1,
USP48, CDK1, COL11A2, HYLS1, ENSG00000233509, ANKRD36C, ARHGAP19, CCDC174, FAM138E, GRK6, AAR2, ENSG00000269019, ZNF433, PCDHAC2, COL22A1, DGKQ, ENSG00000254483, HELZ2, NSMF, SBNO1, MAX, NXPH1, PPIL3, FKBP9, UBR4,
PIAS2, TXNDC12, DNAJB12, NOTCH2, GNA12, RRAGB, GCGR, ADCY4, UBQLN2, MCM5, AL023881.1, DYNLL1, ACVR1, PTH2R, ENSG00000260342, ZNF12, CSF2RB, ENSG00000242073, PLCXD1, BARX2, ZNF606, SLC6A17, IFIH1, ACOT11, AGPAT1,
AL358613.2, ACOX2, AC012615.1, ZNF418, KIF7, ASCC1, SLC28A2-AS1, RUNX2, HLTF, PDCL3, GDPD5, MIR26A2, HOXC-AS1, ENSG00000267676, DUOX2, SKA1, UTP15, SLC37A3, CCDC146, MIR17HG, AC018653.3, RNU1-2, CASP7, SUPT16H, GRM7,
EFNA3, GFPT2, HPCAL1, ENSG00000225122, ATP9B, SLK, ATP6V0E2, LOC100421782, POFUT3, AL139142.1, TMEM150A, TBX3, SNAP29, CBLL1-AS1, CHAF1B, ENSG00000181222, ENSG00000250316, RLIM, KRTAP29-1, KRT19, CCDC187, PLCL1, SLC39A5, RFK, PGLYRP3,
DENND4B, EOGT, ZNF252P-AS1, PKIA, AC233280.1, ITGAL, DHH, SIPA1, ERGIC3, PDGFRA, AIFM2, SCOC, CPXM1, DDR1, ENSG00000230477, SEMA4G, LRIG2-DT, CELF2, SAXO6, ZNF304, TXN2, ATP5MK, ENSG00000226856, POP1, C17orf100,
PRCC, GTF2H1, PTAFR, SPINK4, AASDHPPT, ARHGDIG, ZNF425, RGS9BP, AL110115.2, TMED3, PJA1, RAB33B, EPHB3, C19orf33, ZNF530, NOC4L, PLA2G3, HNRNPA3P2, FUNDC2, KLK4, KCTD10, MED15P9, DPY30, FTX, SLC25A19,
LINC00687, ATF7IP, DDX10, PRDM11, COQ3, CSNK1G1, RPUSD4, CHMP4A, RPS27AP4, COPA, LOC124900916, PPP1R9B, NR2C2AP, AC145207.1, RHCE, CAPN5, POU2F3-AS1, MX1, FRG1BP, SUPT5H, OSBPL8, AC004830.2, ENSG00000223734, DPH5, ENSG00000226954,
STEAP1, SMC5, THAP1, ENSG00000266984, ENSG00000238254, RNF113A, DDX46, LETM2, ALG9, DHRS2, CALU, ZHX1, TMSB10, DTD1, GLDC, PPT2-EGFL8, SYNE1, MIMS1, IFNAR1, TRPV3, CLUL1, ERCC1, ENSG00000273596, ENSG00000251411, SUGT1P1,
ENSG00000251508, CIZ1, AC103952.1, ENSG00000249141, CENPO, TRIM46, ENSG00000271581, ZNF302, TASOR2, DECR1, YWHAH, POU3F2, KCP, MYL9, ENSG00000213409, AC104506.1, ENSG00000280262, CACNA1G-AS1, AC012358.3, MIR4733HG, ENSG00000280277, LPIN1, SNORD27, ATG16L2, AC097639.1,
NRBP2, RPL18AP2, ZNF395, AL359962.1, AC013356.3, ENSG00000249846, CD44, CMTM8, ZACN, TSSC4, DMAC2L, MIR3124, ENSG00000281311, DPY19L2P1, DIAPH1, TANGO6, MARCKS, ENSG00000261130, DRAM2, BISPR, SRA1, CYP2S1, VPS33A, TSEN2, ENSG00000188002,
POFUT4, RN7SL553P, GSTM4, RPS20P33, NUDT7, MIR4487, ZGPAT, PRSS46P, TAS1R1, FNIP1, MRPL35, NR1H2, HSPB9, SNHG31, AC133919.1, TELO2, UNC13D, PNMA1, IQCK, CREB3L2, TLCD4-RWDD3, CSNK1E, AC002511.1, STARD10, ACIN1,
ENSG00000213999, ALDH9A1, EFHC2, HR, EPC1, HAPLN4, POLR1B, USP7-AS1, AC066613.1, SSRP1, GFY, LINC01342, DPEP2, RAB10, ENSG00000276528, SGSM3, AK7, PRPS1, TMEM14A, HIBCH, FOXP2, TPM3P9, ELOVL5, AC051619.8, PAX5,
AC015802.4, PAGE1, FOXD3-AS1, TMEM170B, AASDH, LIG1, AC026471.1, NME1, ZNF552, ENSG00000275589, CENPS, AL031705.1, MINDY1, AC055811.3, NAT10, CD46, EBNA1BP2, ENSG00000181135, LEFTY2, ZNF581, DNAJB1, SNORD3J, LINC01606, SETBP1, AC068724.1,
ENSG00000243024, ZNF292, ENSG00000263809, CKS1B, CFAP43, PARD3, PTPN22, ENSG00000277583, ENSG00000255486, ARHGAP8, LOC107985688, DAP, AC023983.1, PLGRKT, BRCC3, ENSG00000232063, RANBP17, BOLA3-DT, EPB41L4B, ENSG00000260031, SGK3, ENSG00000204003, COMT, WAPL-DT, ENSG00000257433,
ENSG00000185641, SDC4, ENSG00000233396, CTCFL, KLF4, ENSG00000264187, RAB35, SERPINB6, AC011498.6, OFD1, TYSND1, ENSG00000269403, AL158152.2, MEF2A, CSNK1D, NEK1, ZNF254, CSTB, SLC25A16, DLG2, SPARC, RPL37, BMAL1, MLF2, EBF2,
PPIF, MRPL20-AS1, SLC44A1, SPRED2, ENSG00000188223, GPR162, PGR, RABEPK, HSPE1-MOB4, CCDC8, KLRG2, DENND4C, MAST4, BMS1P4-AGAP5, ZNF594-DT, ERICH6-AS1, RP9P, TPD52, SAMTOR, ENSG00000234099, PROSER2-AS1, SMIM30, LEF1-AS1, ASB9, ANKRD44,
LINC02613, SUMO3, CT70, LGALS1, ENSG00000250082, MIR6786, ADGRF3, MIR152, ANKHD1-EIF4EBP3, HDAC3, FAM171A1, CBR1, MAP1LC3B2, MPG, AC090607.5, RGS16, ENSG00000280893, PITPNC1, OSBPL7, TMEM108, KITLG, CNBD2, SHOX2, RNU5B-1, SLC35E3,
NARS1, ADCYAP1, ZNF664, PTPDC1, TRA2B, MYCN, ENSG00000237173, METTL17, LNX1-AS1, SLC8A2, ADAM3A, AL136309.4, RINL, NKAIN1, GGA3, TSPAN3, MRAP2, ENSG00000259275, HLA-F-AS1, SNX18P27, DNAAF1, MRPL54, ABCF3, FAM88B, TNFRSF9,
PLSCR1, SNX13, LAPTM4B, LRRC4B, UBXN8, PICART1, CD68, ZDHHC5, PRKAB1-AS1, LRAT, AL121987.1, AC098850.2, ZBTB22, LPCAT4, HLX-AS1, CMC1, STK11, CDHR3, RAD51AP2, FANK1, ZBTB40, AC117394.2, CGB1, TMEM132A, SCO2,
H2AC25, ZFC3H1, ORC4, PPP4C, LRP5L, SLC26A1, LINC00870, ZFP36, AC239799.1, AC021188.1, AQP3, HOXC10, AGBL4-AS1, ENSG00000258655, INSIG1-DT, ENSG00000234695, PPP2R3C, ARMC2, ORC5, EFHB, CBY1, SYT11, ZNF623, AC090844.2, BMP1,
RPGR, LINC02540, GLRX2, TMPRSS12, RIDA, DNAJC9, GNB1L, CCDC92, SCARA5, PLCB3, PPP2R2C, ENSG00000233871, ZNF561-AS1, SSBP1, CRACR2A, VDAC1, FRMD6-AS1, CEP170, PAIP1, RSU1, ZNF347, AL138831.2, ARHGAP42, EPHB2, NOA1,
TMEM50B, MARCHF10-DT, NOX5, AC114488.3, CACTIN, ZDHHC2, HIVEP1, PCSK6-AS1, BBX, TRIM41, RPL23AP15, IER5L, CHD9, AL158835.2, GPR180, AAMDC, PRPF31, CREB3L1, SSH3, MIRLET7E, RFESD, AC012645.2, PPP1R35-AS1, LY6E, ZNF276,
PRKG2, NUB1, AC034102.7, ZNF516-DT, ENSG00000259843, GNA15-DT, GPBP1, TMCC1, STARD6, IGLV6-57, OR51B5, PLEKHM2, MIR191, ENSG00000271576, RPRD1B, TBX10, GNGT2, ARHGEF37, GNG5B, ENSG00000242797, RPP38-DT, MICAL1, TBC1D8, LINC02685, KLHL3,
NFS1, GMNN, IST1, ELOVL3, PIK3C3, ATG16L1, RNU6-822P, U2SURP, CRY2, THAP8, EMC4, SLF2, LOC105375743, H2AC16, AC022509.3, AC092119.3, RRP7A, CLDN6, ENSG00000279605, ANKRD62, ZMAT3, PLK5, UBN1, POU6F2, LOC105371200,
ABCA11P, KCNJ4, URB1, LY6G6F-LY6G6D, HLA-A, VTI1B, AL157904.1, RFT1, ROCK2, ZAR1L, TTC33, CA4, TRAPPC12, EPHB4, CCDC122, ENSG00000250349, ZNF569, AC011445.2, FDX1, NRG4, ANLN, MSL3P1, MOB3A, AL355001.2, HSD3B7

Factor: NELFE (negative elongation factor complex member E)
